Organism: Homo sapiens
Source: Rat Genome Database disease ontology annotations
Evidence codes: EXP inferred from experiment; IAGP association of genotype and phenotype

Genes annotated directly (1):
- PSAP (prosaposin): EXP from CTD; IAGP from ClinVar; IAGP from OMIM; 4 more

Disease: atypical Gaucher's disease due to saposin C deficiency
A Gaucher's disease that has material basis in compound heterozygous mutation in the PSAP gene on chromosome 10q22.1.
Identifier: DOID:0110961
Synonyms: atypical Gaucher disease due to saposin C deficiency; GDSAPC
Parent terms: is a Gaucher's disease
